Pathway: BIOCARTA_CBL_PATHWAY
Species: Homo sapiens
Database: MSigDB C2, Enrichment Map gene sets

Genes (10):
CBL CSF1R EGF EGFR GRB2 PDGFRA PRKCA PRKCB SH3GLB1 SH3GLB2
